# NR1H4 (nuclear receptor subfamily 1 group H member 4)

Organism: Homo sapiens
Source: ChEA3 tissue library, retina
Content: genes co-expressed with the factor in samples of this tissue

Co-expressed genes (300):
MTND5P19, MTND4P23, TRIM72, RP11-12A20.7, RP11-797H7.1, MTND5P12, SLC28A2, GAGE1, RPL21P135, RP1-130L23.1, AC092933.4, AKAP4, LPO, PIPSL, HSH2D, SLC44A3-AS1, ITPRID1, MARK2P4, CDNF, ADIPOQ, RAB6C-AS1, LECT2, POTEI, RP11-15B24.5, SLC15A1,
RPL23AP66, AC073072.6, TPM4P1, MC2R, STOML1, RP11-693N9.2, RGSL1, FBXO40, MTND2P33, DMBT1L1, CD180, IQCF1, MTND5P11, PDZD9, AKR1B10P2, LRRC25, TRAPPC3L, RNF125, CCL5, MTCYBP3, MTND5P29, ANKRD44, MTCO1P1, RP11-492D6.3, SPIB,
FCN1, FOXI2, FPGT-TNNI3K, SSX2B, RP3-499B10.3, GGT5, MTCYBP11, RP11-452D2.2, MCTP2, CCL22, SCUBE2, PON3, ATP5MGL, CCL16, AP000705.8, KCNE1, CRTAM, LILRB5, TRPV6, TMEM52B, SLC36A2, SPATA17, ACSM3, PLIN5, HRH4,
FAM227B, GTF2IP7, LRRC37A11P, CYLC2, MTND2P15, TERB1, PTCHD1, PATE3, IGSF22, SCGB2A2, CD300LD, RP11-17M15.2, AL354828.1, GOLGA6L2, LINC03042, SLC36A3, ADCY4, RP11-1109M24.14, CCNYL2, DENND2C, MUC2, HERC2P5, HNRNPA3P11, OR10K2, NCKAP1L,
BAGE2, RP1-223H12.5, CTD-2613O8.1, RP11-629F19.1, PAEP, GRAP2, DAPK2, NCF1, DAO, HERC2P8, ZNF345, S100A7A, HNRNPA3P4, MUC5AC, MGAT4C, FAM124B, USP17L11, STAB2, ADAM2, MTND4P27, KRT42P, C10orf53, MTCO3P42, MTND3P2, SLC5A1,
MTND2P24, POU2AF1, EYA3, PRKAR1AP1, HAMP, GOLGA6L1, OR2T7, G6PC1, IZUMO2, CHMP1B2P, SLC9B1P3, LOXHD1, CTD-2132H18.5, AC115115.4, BPIFA3, AC093166.3, AC009299.4, ZNF665, RP11-536C10.13, BPIFA4P, NFAM1, SLC14A2, GEMIN6, FAM169BP, RP11-362F19.2,
CYP3A43, HAP1, UGT1A7, RP11-353N4.5, CTC-258N23.3, MTND5P7, ANKEF1, CCR4, GALR1, HNRNPA1P73, RP11-548K12.2, ITK, COL6A4P1, SNX29P2, DRC7, FAM221B, LST1, RP11-177B4.1, TREML2, AC027612.6, IGHVII-30-43, GOLGA2P9, COLEC10, AC110926.4, LINC00431,
MS4A1, MTND3P3, TRIM66, MTCO1P25, MTND5P8, ZAN, SLC19A3, HSD3B1, CTB-167G5.6, CARD14, UGT3A1, SRRM1P3, AGBL1, ANKRD20A4P, OR5I1, MACC1, STRC, FAM153B, MTND1P11, ADH4, TRIM31, FAM106A, MUCL3, MTATP8P1, GDPGP1,
RP11-98P2.1, DEFB108A, RP5-859M6.1, NLRP12, CCDC162P, RP11-461G12.2, IQCJ, PIK3C2G, RP11-16E18.1, ANKS4B, SERPINA9, RERGL, OR7A10, BTNL8, OR11A1, MTND2P21, AC068279.3, DNASE1L3, OR4K3, CFAP97D1, RP11-15J23.1, DNAAF1, MRPS17P1, TARM1, ZNF971P,
MTCO3P31, CFHR3, POLR1G, ALG13, RP11-466F5.6, KLF17, HNRNPA1P23, TMPRSS15, MTCO1P9, KLK2, GGT3P, KLRK1, CDHR4, RP11-652G5.1, PRRG3, ACKR2, UGT2B15, KCNJ6, FAM120C, KYNUP3, ZNF396, LDLRAD1, ADAM29, PATL2, GOLGA8IP,
C1orf105, CTB-23I7.1, MS4A8, ADRA1A, NBPF6, PLEKHD1, KIR2DL1, MYCBPAP, MX2, CSTL1, OR6C64P, CTD-3105H18.14, PBOV1, SPDYE22P, RP11-432M8.5, MTND6P15, BTBD19, SLC15A5, RP11-88L20.1, NHSL2, DNAH12, OR10H3, AC007347.1, HMGB1P32, IL36B,
MTCO1P48, MEFV, NLRP11, MMAA, SMG1P7, DEFB129, RP11-104C4.6, IKZF3, UBE2D4, MTCO3P5, AL596220.1, OR1J4, OR10G3, RPL23AP82, ACTG1P17, ZNF440, ANP32D, PRR30, SPMIP11, OR4C5, RP11-294C11.8, CRIPTO, TLX1, OR52E8, SSX1
